# macroautophagy

Organism: Schizosaccharomyces pombe
Source: Gene Ontology annotations
Aspect: biological process
Evidence codes: IBA biological aspect of ancestor; IC inferred by curator; IEA electronic annotation; IMP mutant phenotype; ISO sequence orthology; NAS non-traceable author statement

The autophagic process that proceeds via the formation of an autophagosome.

Genes annotated directly (29):
- atg1 (autophagy serine/threonine protein kinase Atg1): involved in, IMP PMID:19778961; IMP PMID:23950735; IMP (happens during cellular response to nitrogen starvation) PMID:32909946
- atg10 (autophagy C terminal domain family protein): involved in, IMP PMID:23950735
- atg101 (protein Atg101): involved in, IMP PMID:23950735
- atg11 (autophagy associated protein kinase regulator Atg11): involved in, IMP PMID:23950735; IMP (happens during cellular response to nitrogen starvation) PMID:32909946
- atg12 (autophagy-associated ubiquitin-like modifier Atg12): involved in, IMP PMID:19778961; IMP PMID:23950735
- atg13 (autophagy-associated protein kinase regulatory subunit Atg13): involved in, IMP PMID:19778961; IMP PMID:23950735; IEA
- atg14 (protein Atg14): involved in, IMP PMID:23950735; IMP PMID:31941401; NAS PMID:31941401
- atg15 (autophagy-associated lipase Atg15): involved in, IMP PMID:19778961; IMP PMID:23950735
- atg16 (protein Atg16): involved in, IMP PMID:23950735
- atg17 (autophagy-associated protein kinase activator Atg17): involved in, IMP PMID:23950735
- atg1801 (WD repeat-containing protein Atg1801): involved in, IMP PMID:19778961; IMP PMID:23950735
- atg1802 (phosphatidylinositol-3,5-bisphosphate binding protein Atg1802): involved in, IMP PMID:19778961; IMP PMID:23950735
- atg1803 (WD repeat-containing protein Atg1803): involved in, IMP PMID:19778961; IMP PMID:23950735
- atg2 (autophagy-associated protein Atg2): involved in, IMP PMID:19778961; IMP PMID:23950735
- atg3 (autophagy-associated protein Atg3): involved in, IMP PMID:19778961; IMP PMID:23950735
- atg38 (protein Atg38): involved in, IMP PMID:31941401; NAS PMID:31941401
- atg4 (Atg8 deconjugator Atg4): involved in, IMP PMID:19778961; IMP PMID:23950735
- atg5 (autophagy-associated protein Atg5): involved in, IMP PMID:19778961; IMP PMID:23950735
- atg6 (beclin family protein): involved in, IMP PMID:23950735; IMP PMID:31941401; NAS PMID:31941401
- atg7 (activating enzyme Atg7p): involved in, IMP PMID:19778961; IMP PMID:23950735
- atg8 (autophagy-associated protein Atg8): involved in, IMP PMID:19778961; IMP PMID:31941401
- atg9 (autophagy-associated protein Atg9): involved in, IMP PMID:19778961; IMP PMID:23950735
- bet3 (TRAPP complex subunit Bet3): involved in, IC; IEA
- ctl1 (choline transmembrane transporter family protein): involved in, IMP PMID:23950735
- fsc1 (fasciclin domain protein Fsc1): involved in, IMP PMID:23950735
- hva22 (ER membrane organization protein, HVA22/TB2/DP1 family protein): involved in, IMP PMID:37191320
- pik3 (phosphatidylinositol 3-kinase Pik3): involved in, IMP PMID:31941401; NAS PMID:31941401
- SPOM_SPAC1805.10 (uncharacterized protein): involved in, ISO
- vps15 (serine/threonine protein kinase Vps15): involved in, IMP PMID:31941401; NAS PMID:31941401; IEA

Genes annotated directly: involved in, IC (7):
trs23, trs8501, trs8502, bet5, trs33, trs20, trs31

Genes annotated directly: involved in, IBA (7):
- vps1301 (lipid transfer protein)
- nbr1 (protein Nbr1)
- vps1302 (lipid transfer protein)
- vti1 (SNARE protein Vti1)
- lub1 (WD repeat protein Lub1)
- vps41 (HOPS complex subunit Vps41)
- vps38 (phophatidylinositol 3-kinase complex subunit Vps38)

Complexes and other annotated entities (1):
- Phosphatidylinositol 3-kinase complex, class III, type I: involved in, NAS PMID:31941401

Further genes annotated to more specific terms (24):
- atg20 (sorting nexin Atg20)
- atg24 (autophagy associated protein Atg24)
- atg2402 (autophagy associated protein)
- atg43 (mitophagy receptor Atg43)
- atg44 (mitofissin Atg44)
- cdc48 (AAA family ATPase CDC48)
- emc6 (protein Emc6)
- epr1 (ATPase co-chaperone protein)
- fun14 (integral mitochondrial outer membrane (MOM) protein)
- osh2 (sterol transfer protein Osh2)
- osh3 (sterol transfer protein Osh3)
- osh6 (oxysterol binding protein)
- phb1 (prohibitin Phb1)
- phb2 (prohibitin Phb2)
- rpl1201 (60S ribosomal protein uL11)
- rpl1202 (60S ribosomal protein uL11)
- ryh1 (Rab family GTPase Ryh1)
- scs2 (VAP family protein)
- scs22 (VAMP/synaptobrevin-associated protein family protein)
- sec231 (COPII cargo receptor subunit Sec23a)
- vac8 (protein Vac8)
- vam6 (guanyl-nucleotide exchange factor Vam6)
- ykt6 (SNARE protein Ykt6)
- ypt1 (GTPase Ypt1)

Identifier: GO:0016236
Parent terms: is a autophagy
Child terms with annotated genes: mitophagy (26); pexophagy (8); ribophagy (3); aggrephagy (2); nucleophagy (22); reticulophagy (13); glycophagy (6); autophagosome-lysosome fusion (1); autophagosome maturation (5); autophagosome organization (29)
